Gene set: presumptive paraxial mesoderm
Species: Danio rerio
Database: FishEnrichr library Phenotype GeneRIF
Set type: genes linked to the term through PubMed papers that mention both

Genes (13):
- dlx3b (distal-less homeobox 3b)
- gsc (goosecoid)
- col18a1a (collagen type XVIII alpha 1 chain a)
- lnx2b (ligand of numb-protein X 2b)
- mespbb (mesoderm posterior bb)
- mespab (mesoderm posterior ab)
- pdlim7 (PDZ and LIM domain 7)
- rnf2 (ring finger protein 2)
- msc (musculin (activated B-cell factor-1))
- plod3 (procollagen-lysine, 2-oxoglutarate 5-dioxygenase 3)
- dlx4b (distal-less homeobox 4b)
- notch1a (notch receptor 1a)
- tcf21 (transcription factor 21)
